Kinase: HIPK1 (homeodomain interacting protein kinase 1)
Species: Homo sapiens
Database: KEA3, prePPI library
Content: binding partners predicted by PrePPI

Interacting proteins (620):
A2M, AAK1, ABI1, ABL1, ABL2, ACTN1, ACVR1, ACVR1B, ACVR2A, ACVR2B, ADRB2, AEN, AIFM1, AKIRIN2, AKT1, AKT2, AKT3, ALX1, ALX4, ANKAR, ANKK1, ANKMY2, ANKRD10, ANKRD13C, ANKRD17,
ANKRD28, ANKRD44, ANKRD52, APC, APP, ARAF, ARHGEF2, ARNT, ARRB1, ARRB2, ATM, ATP13A2, ATR, ATRIP, ATRX, ATXN3, AURKA, AURKB, AXIN1, BABAM1, BAG3, BARD1, BAX, BCL2L1, BCL2L13,
BCL3, BCL6, BCLAF1, BCOR, BIRC6, BMI1, BMPR1A, BMPR1B, BMPR2, BMX, BRAF, BRCA1, BRCA2, BRCC3, BRSK1, BTK, BTRC, C2CD3, CAMK1, CAMK2A, CAMK2D, CAMK2G, CAMKK1, CAMKK2, CASK,
CASP10, CASP2, CASP3, CASP8, CASP9, CBL, CCNA1, CCNA2, CCNB1, CCND1, CCND2, CCND3, CCNF, CCNG1, CCNH, CCNO, CCNT1, CD28, CD3E, CD44, CD74, CDC37, CDC42BPA, CDIP1, CDK1,
CDK10, CDK11B, CDK12, CDK13, CDK16, CDK17, CDK2, CDK20, CDK4, CDK5, CDK5R1, CDK6, CDK7, CDK8, CDK9, CDKN1A, CDKN1B, CDKN2A, CDKN2C, CDON, CDX2, CEP63, CFLAR, CHEK1, CHEK2,
CHUK, CIDEA, CIDEB, CILK1, CIT, CLK1, CLK4, CREB1, CREBBP, CRK, CRKL, CSK, CSNK1A1, CSNK1D, CSNK1E, CSNK2A1, CSNK2A2, CSNK2A3, CTBP1, CTBP2, CTNNB1, CTNNBIP1, CTR9, CUL1, CUL2,
CUL3, CUL4A, CUL4B, CUL5, DAPK1, DAPK2, DAPK3, DAXX, DCLK1, DCLK2, DDX3X, DDX54, DGKZ, DIPK2A, DISP1, DSTYK, DTL, DUSP10, DVL2, DYRK1A, DYRK1B, DYRK2, DYRK3, DYRK4, EGFR,
EIF2AK1, EIF2AK2, EIF2AK4, ELAVL1, EMSY, EMX1, EN1, EP300, EPHA4, ERBB2, ERBB3, ERBB4, ERCC6, ERN1, ERN2, ESPN, ESR1, ESYT2, EZR, FADD, FAS, FBXO31, FBXW11, FEM1B, FEM1C,
FGFR1, FGFR2, FGFR4, FHL3, FLNA, FLT1, FOXF1, FOXN3, FOXO4, FOXP3, FRS2, FYN, FZR1, GAB2, GARRE1, GAS1, GLI1, GLI2, GLI3, GLUL, GML, GNA13, GNAI2, GOLGA4, GPC3,
GRB2, GRK2, GRK5, GSK3A, GSK3B, GTSE1, H2AX, HACE1, HAX1, HDAC1, HDAC2, HDAC4, HES1, HHEX, HHIP, HINFP, HIPK1, HIPK2, HIPK3, HIPK4, HNRNPF, HNRNPH2, HNRNPH3, HOXA1, HOXA11,
HOXA2, HOXA5, HOXB1, HOXB2, HOXB3, HOXB9, HOXC11, HOXC5, HOXC8, HOXD4, HSP90AA1, HSP90AB1, HSPA4, HTRA2, HTT, IBTK, IFI16, IFT172, IFT52, IFT88, IGF1R, IKBKB, IKBKE, IL6ST, ILK,
ING4, INPP5D, INSR, INTS2, INVS, IRAK1, IRS1, IRS2, ITK, JAK1, JAK2, JAK3, JMY, JUN, KALRN, KAT5, KDR, KIDINS220, KIT, KMT2A, KSR1, KSR2, LARP4, LATS1, LATS2,
LCK, LDB1, LEF1, LGALS12, LIMK1, LIMK2, LRRK1, LRRK2, LYN, LYST, MADD, MAK, MAP2K1, MAP2K3, MAP2K4, MAP2K5, MAP2K6, MAP3K1, MAP3K10, MAP3K11, MAP3K13, MAP3K14, MAP3K2, MAP3K20, MAP3K3,
MAP3K4, MAP3K5, MAP3K7, MAP3K8, MAP4K1, MAP4K2, MAP4K3, MAP4K5, MAPK1, MAPK11, MAPK12, MAPK13, MAPK14, MAPK3, MAPK4, MAPK6, MAPK8, MAPK9, MAPKAPK2, MAPKAPK3, MAPKAPK5, MAPRE1, MARK2, MARK3, MATK,
MBD4, MDC1, MDM2, MECP2, MED1, MEOX2, MIB1, MIF, MKNK1, MKNK2, MLH1, MMS19, MSH6, MTOR, MYC, MYLK, MYLK3, MYLK4, MYO3B, MYO6, NBN, NCK1, NCK2, NCOA2, NCOA6,
NDST1, NEB, NEK10, NEK11, NEK5, NEK6, NEK7, NEK9, NFKB1, NFKBIA, NFKBID, NFKBIZ, NKX2-2, NKX2-5, NKX6-1, NLK, NONO, NOTCH1, NOTCH2, NOTCH4, NPM1, NPR1, NUMA1, OTX2, OXSR1,
PAK1, PAK2, PAK4, PAN3, PARK7, PDGFRB, PDPK1, PEAK1, PHIP, PHKG2, PHLDA3, PIK3CA, PIK3R1, PIK3R2, PIK3R4, PKM, PKN1, PKN2, PKN3, PLG, PLK1, PLK3, PLK4, PLS3, PML,
PNCK, PPFIA1, PPP1R12A, PPP2CA, PPP2R5C, PRKAA1, PRKAB1, PRKACA, PRKACB, PRKAR1A, PRKAR1B, PRKAR2A, PRKAR2B, PRKCA, PRKCB, PRKCD, PRKCE, PRKCG, PRKCH, PRKCI, PRKCQ, PRKCZ, PRKD1, PRKD3, PRKDC,
PRKG1, PRP4K, PRPF40A, PRRX1, PRRX2, PSKH1, PSKH2, PSMD10, PTCH1, PTEN, PTK2, PTK2B, PTPN11, PXK, RAB23, RAB27A, RAC1, RAD21, RAD23B, RAD9A, RAF1, RARA, RARG, RASA1, RASSF5,
RAX, RBBP4, RBM14, RBM38, RELA, RET, RFWD3, RHOA, RINT1, RIOK3, RIPK1, RIPK2, RIPK3, RNASEL, ROCK1, ROCK2, ROR2, RPGRIP1L, RPS27L, RPS6KA1, RPS6KA2, RPS6KA3, RPS6KA4, RPS6KA5, RPS6KB1,
RPS6KC1, RSF1, RUNX1, SART1, SCYL2, SENP1, SF3B1, SFN, SFPQ, SGK1, SGK3, SH2D1A, SH3RF1, SHC1, SHH, SIAH1, SIK3, SIN3A, SIRT1, SKIL, SLC25A24, SLK, SLX4, SMAD2, SMAD3,
SMAD4, SMC1A, SMC3, SNIP1, SNRK, SOCS3, SOS1, SP100, SPTAN1, SPTBN1, SQSTM1, SRC, SRPK1, SRPK2, SSH2, STAT1, STAT3, STAT5A, STAT5B, STK11, STK17A, STK17B, STK26, STK3, STK35,
STK38, STK4, STK40, SUFU, SUMO1, SUMO2, SUZ12, SYK, TAB2, TAF1, TANC2, TAOK1, TEC, TERF1, TERF2, TFAP4, TGFBR1, TGFBR2, TICRR, TLK1, TLK2, TNK2, TNNI3K, TNS3, TOPORS,
TP53, TP53BP1, TP53BP2, TP63, TP73, TRAF3, TRAF6, TRANK1, TRIB1, TRIB3, TRIM28, TRIO, TSSK2, TTBK2, TULP3, UACA, UBE2I, UBR2, UBR5, UIMC1, ULK2, ULK4, USP10, USP28, VAV1,
VAV2, VAV3, VCAM1, VCP, VDR, VRK3, WDR33, WEE1, WNK1, XIAP, YES1, YWHAB, YWHAE, YWHAG, YWHAH, YWHAQ, YWHAZ, YY1, ZAP70, ZIC1
